microRNA set: Highly expressed in Tracheal epithelial cell
Species: Rattus norvegicus
Database: miEAA, Cellular miRNAome Highly expressed mature

microRNAs (11):
rno-let-7c-5p, rno-let-7f-5p, rno-miR-100-5p, rno-miR-205, rno-miR-21-5p, rno-miR-22-3p, rno-miR-27a-3p, rno-miR-30a-5p, rno-miR-31a-5p, rno-miR-92a-3p, rno-miR-99b-5p
